Gene set: LEIGH DISEASE
Species: Homo sapiens
Database: Enrichr library Jensen DISEASES Curated 2025
Set type: genes associated with a disease
Resource: http://diseases.jensenlab.org/

Genes (64):
PDHA1 TRMU FOXRED1 NDUFAF6 GFM1 PNPT1 NDUFS7 BTD SURF1 SDHA COXFA4 ECHS1 HIBCH NDUFS1 ETHE1 SUCLG1 SLC19A3 TSFM SERAC1 BCS1L FBXL4 SCO2 COX10 NDUFS8 TACO1
GTPBP3 DLAT NDUFV1 NDUFS3 NDUFS4 NARS2 LIPT1 NDUFAF5 LIAS NDUFA9 NDUFV2 PDHX FARS2 EARS2 LRPPRC COX15 SLC25A19 PDSS2 SUCLA2 NDUFAF2 IARS2 TTC19 POLG UQCRQ GFM2
NDUFA2 NDUFS2 MTFMT SDHAF1 MRPL39 NDUFA11 PDHB AIFM1 PET100 TPK1 DLD NDUFA12 NDUFA1 NDUFA10
